negative regulation of G2/M transition of mitotic cell cycle
Caenorhabditis elegans, Gene Ontology annotations

Any signaling pathway that decreases or inhibits the activity of a cell cycle cyclin-dependent protein kinase to modulate the switch from G2 phase to M phase of the mitotic cell cycle.

Identifier: GO:0010972
Synonyms: negative regulation of mitotic entry
Parent terms: is a regulation of G2/M transition of mitotic cell cycle; is a negative regulation of mitotic cell cycle phase transition; is a negative regulation of cell cycle G2/M phase transition
Regulates: negatively regulates G2/M transition of mitotic cell cycle
Child terms with annotated genes: mitotic G2/M transition checkpoint (13); mitotic cytokinesis checkpoint signaling (1)
Aspect: biological process
Evidence codes: IBA biological aspect of ancestor

Genes annotated directly (2):
- wee-1.3 (Membrane-associated tyrosine- and threonine-specific cdc2-inhibitory kinase wee-1.3): involved in, IBA
- wee-1.1 (Membrane-associated tyrosine- and threonine-specific cdc2-inhibitory kinase wee-1.1): involved in, IBA

Further genes annotated to more specific terms (14):
cdk-1 cdt-2 chk-1 hpr-17 kin-33 kin-34 lrr-1 mre-11 nabp-1 sel-13 tres-1 txt-2 Y43D4A.6 zfyv-19
